Organism: Homo sapiens
Source: Enrichr library BioPlex 2017
Set type: proteins that physically interact with the named protein or belong to its complex
Resource: http://bioplex.hms.harvard.edu/

Genes (20):
CCT3, TPSB2, LAMP3, TTC5, FAS, TUBB3, TUBB1, EPHA4, CCT6A, EML2, EML4, LRP1, EML6, TUBB8, TBCD, CCT2, EML1, CAPS, ARL2, TCP11L1

Gene set: TUBB2B
